regulation of macrophage derived foam cell differentiation
Homo sapiens, Harmonizome dataset GO Biological Process Annotations

Any process that modulates the rate, frequency or extent of macrophage derived foam cell differentiation. Macrophage derived foam cell differentiation is the process in which a macrophage acquires the specialized features of a foam cell. A foam cell is a type of cell containing lipids in small vacuoles and typically seen in atherosclerotic lesions, as well as other conditions. (Gene Ontology, GO_0010743)

Link: http://amigo.geneontology.org/amigo/term/GO:0010743
Set type: biological process
Association: gene-biological process associations from curated gene annotations
Measurement: association by literature curation

Genes (28):
- ABCA1 (ATP binding cassette subfamily A member 1)
- ABCA5 (ATP binding cassette subfamily A member 5)
- ABCG1 (ATP binding cassette subfamily G member 1)
- ADIPOQ (adiponectin, C1Q and collagen domain containing)
- AGT (angiotensinogen)
- AGTR1 (angiotensin II receptor type 1)
- ALOX15B (arachidonate 15-lipoxygenase type B)
- APOB (apolipoprotein B)
- CD36 (CD36 molecule (CD36 blood group))
- CETP (cholesteryl ester transfer protein)
- CRP (C-reactive protein)
- CSF1 (colony stimulating factor 1)
- CSF2 (colony stimulating factor 2)
- ITGAV (integrin subunit alpha V)
- ITGB3 (integrin subunit beta 3)
- LPL (lipoprotein lipase)
- MAPK9 (mitogen-activated protein kinase 9)
- MSR1 (macrophage scavenger receptor 1)
- NFKB1 (nuclear factor kappa B subunit 1)
- NFKBIA (NFKB inhibitor alpha)
- NR1H2 (nuclear receptor subfamily 1 group H member 2)
- NR1H3 (nuclear receptor subfamily 1 group H member 3)
- PF4 (platelet factor 4)
- PLA2G10 (phospholipase A2 group X)
- PLA2G2A (phospholipase A2 group IIA)
- PPARA (peroxisome proliferator activated receptor alpha)
- PPARG (peroxisome proliferator activated receptor gamma)
- PRKCH (protein kinase C eta)
